# Neuralgia

Organism: Homo sapiens
Source: DisGeNET, all sources
Class: Sign or Symptom

Score 0.3 or more (18):
- GRM5 (glutamate metabotropic receptor 5)
- HMGB1 (high mobility group box 1)
- OPRM1 (opioid receptor mu 1)
- TNF (tumor necrosis factor)
- TAC1 (tachykinin precursor 1)
- SCN9A (sodium voltage-gated channel alpha subunit 9)
- CXCR4 (C-X-C motif chemokine receptor 4)
- CYP17A1 (cytochrome P450 family 17 subfamily A member 1)
- HTR2C (5-hydroxytryptamine receptor 2C)
- SCN10A (sodium voltage-gated channel alpha subunit 10)
- GAL (galanin and GMAP prepropeptide)
- NTRK1 (neurotrophic receptor tyrosine kinase 1)
- PRKG1 (protein kinase cGMP-dependent 1)
- AGER (advanced glycosylation end-product specific receptor)
- CACNA2D1 (calcium voltage-gated channel auxiliary subunit alpha2delta 1)
- GFRA1 (GDNF family receptor alpha 1)
- IL10 (interleukin 10)
- TLR4 (toll like receptor 4)

Score 0.1 to 0.3 (41):
P2RY12, DRD2, GRK2, ITGAM, ADRA2A, ADRA2C, CFL1, CTSS, CTSZ, DRD1, KDR, NOS1, TGFB1, BDNF, CRK, MAPK14, FAAH, GRIN2B, IL1B, IL6, ITIH4, NGF, P2RX3, P2RX4, P2RX7,
PIK3CA, PIK3CB, PIK3CD, PIK3CG, MAPK1, CCL2, STAT3, TRPV1, AIMP2, TRPA1, GRAP2, SIGMAR1, AHSA1, MCF2L2, RNF19A, POLDIP2

Score below 0.1, mostly text-mined (707):
DPYSL2, MTOR, NFE2L2, SLC12A5, CNR2, GABPA, GDNF, CCR2, CALCA, DNMT3A, EPHB2, GJA1, POMC, AGTR2, CXCR3, IL4, MMP2, MMP9, PENK, SIRT1, TRPM8, NLRP3, COMT, CTNNB1, CX3CR1,
DLG4, GLA, HMOX1, P2RY2, MAPK8, REST, FSCN1, THBS4, XIST, P2RX2, AKT1, ATF3, CNR1, CREB1, DECR1, S1PR1, ELAVL2, GAD2, GCH1, GFAP, HDAC2, JUN, MYD88, OPRD1, P2RX1,
P2RX5, P2RY1, PNOC, PPARG, CX3CL1, SNAP25, TP53, WAS, ARTN, P2RX6, MGLL, MALAT1, MIR183, MIR206, P2RX5-TAX1BP3, ADCYAP1, AIF1, HCN2, CXCR5, CSF2, LPAR1, PTK2B, GAD1, GRM1, CXCL1,
GSK3B, HDAC1, HGF, HIF1A, HLA-B, CXCL10, JAK2, KCNMA1, MMP14, NPY, OPRK1, OPRL1, PRKCA, PRKCB, MAPK3, PTGS2, CCL3, CXCL12, SLC1A2, SST, TAT, ZEB1, TLR5, TNFRSF1A, TRAF6,
VEGFA, NR1I2, AKT3, CXCL13, ANXA10, AAK1, NLRP1, ANO1, FERMT1, SLC17A6, GJD2, PRRT2, GPR151, MIR146A, MIR150, MIR155, MIR21, MIR30B, ADM, ADORA1, AGT, APP, CAV1, CAV3, CD38,
CDH1, CDK5, CHGA, CHRNA4, CRH, CRHR1, CSF1, CSF1R, CSF3, DNMT1, DUSP1, DUSP6, EDNRA, EPO, EZH2, F2RL1, FKBP4, FKBP5, GALR1, GAP43, GGTA1P, GLI2, GPR35, GRIA2, GRM2,
HCRT, IRF8, IL1A, IL2, IL17A, IRAK1, KCNA2, KCNQ2, LGALS1, LRP1, MIF, MT2A, MT-CO2, MTNR1B, NOTCH1, P2RY6, PAX2, PKM, PRKCG, PTPN11, SORT1, CCL21, SSTR4, TACR1, TNFRSF1B,
TRPM2, TTR, UMOD, VIP, KMO, IL18R1, APLN, NOL3, SLC6A5, GPR55, NTN1, GAL3ST1, NOS1AP, EBI3, SLC35A1, SCN11A, JMJD6, CNTNAP2, ERVW-1, NOX4, MZB1, TLR8, CASZ1, SLC52A1, ERVK-6,
PINK1, METRN, TET1, OR2AG1, TMPRSS6, MIR134, MIR136, MIR142, MIR143, MIR154, MIR186, MIR98, ERVK-20, LINC02210-CRHR1, CST12P, A2M, AAVS1, ACACA, ACP3, ADA, ADAM10, ADAR, ADARB1, ADCYAP1R1, ADRA1A,
ADRA2B, AGRP, APLNR, ALB, ALOX15, AMBP, ANGPT1, ANGPT2, ANXA3, ANXA5, APOC1, APOE, APRT, AQP4, AQP9, ARRB2, FXYD2, ATP2B2, ATP5F1E, ATP7A, BCL2, BMP7, BRS3, KLF5, TSPO,
C1QB, C3AR1, C5AR1, VPS51, CA7, CACNA1B, CALB2, CAPN2, CASP1, CASP3, CASP6, RUNX3, CCK, CD6, TNFSF8, CD40, CD40LG, CD44, CD74, CDK9, CEBPA, CEBPB, CLCN3, CCR5, CMKLR1,
KLF6, CORD1, COX8A, CPOX, CPS1, ATF2, CTNND2, CTSB, CTSE, CYBB, CYP19A1, DAO, DCC, GADD45A, NQO1, DLX5, SARDH, DNAH8, DNMT3B, DUSP2, DUSP5, EDN1, EGFR, EIF4E, ELANE,
EPHB1, EPHX1, ESR2, FAP, FCER1G, FCGR1A, FCGR1BP, FGF1, FUS, G6PD, GCG, OPN1MW, GDF10, GFRA2, GLP1R, GPR3, NPBWR1, GPR34, FFAR1, GPR42, GRIA1, GRIN1, NR3C1, GRM7, GRM8,
CXCL2, CXCL3, GTF2H1, HCCS, NRG1, HINT1, HLA-A, HLA-C, HLA-DQB1, HLA-DRB1, HES1, HSP90AA1, HSPG2, HTR1A, HTR2A, HTR2B, IAPP, ICAM1, IFNA1, IFNA13, IL1RN, IL4R, IL6R, CXCL8, CXCR1,
CXCR2, IL12B, IL13, IL18, IMPA1, IRF3, IRF5, ITGB1, KCNK2, KCNK3, KCNS1, KIF2A, KNG1, KPNB1, TNPO1, KRT5, KRT6A, LAMC2, LAMP2, LEP, LPA, LRPAP1, LYZ, MAS1, MATN1,
MBD1, MBP, MC4R, MCC, MDH2, MEF2A, MAP3K4, MAP3K5, RAB8A, MFAP1, MELTF, MGAT1, CXCL9, MMP12, MOS, MPG, MPZ, MRC1, NEFL, NEO1, NFATC1, NGFR, NOS2, NOS3, SLC11A2,
NTRK2, ROR2, NUP98, OAT, ODC1, FURIN, PAEP, PAM, CNTN3, REG3A, PAX4, ENPP2, PDYN, ABCB1, PHEX, SERPINA1, PIM1, PLA2G1B, PLCB3, PLG, PLP1, PMP22, POLG, MAPK6, MAPK7,
MAP2K1, MAP2K2, EIF2AK2, PTEN, PTGER4, PTHLH, PTPN1, PVALB, RAP1A, RARRES2, RASA1, RET, RGS7, RGS10, GRK1, RORA, ROS1, RP9, RYK, S100A12, S100B, SCD, SCN8A, SRL, CCL1,
CCL4, CCL5, CXCL11, SETMAR, SFRP1, ST3GAL4, SLC5A1, SLC6A9, SOAT1, SOD1, SOX10, SP1, SRI, SSTR2, STAT1, ABCC8, ADAM17, TAP2, TBCA, HNF1A, TCF12, TDO2, TG, TIMP1, TIMP3,
TLR2, TLR3, TM7SF2, TNFAIP1, TPM3, TSC2, TWIST1, TYMS, UBE2I, UQCRFS1, VEGFB, WNT1, WNT5A, XK, YWHAZ, ZSCAN20, MZF1, EOS, USP5, HMGA2, TRPV4, TKTL1, H4C9, BRAP, FZD4,
H4C1, H4C4, H4C6, H4C12, H4C11, H4C3, H4C8, H4C2, H4C5, H4C13, H4C14, MKNK1, PSMG1, PDE5A, BECN1, MBTPS1, RIPK1, RIPK2, RGS9, SQSTM1, MBD2, SOCS3, LPAR2, AURKB, MSC,
S1PR2, ADIPOQ, COX5A, CHST3, ISG15, IKBKE, KDM4A, HDAC4, PCLAF, BMS1, ZEB2, MAFB, HDAC5, NR1H3, RACK1, CARM1, PDLIM5, SPINT2, KHDRBS1, CXCR6, AVIL, NFAT5, FRS2, UTS2, RALBP1,
ZWINT, PDAP1, INPP5F, SIRT2, NT5C2, UNC13A, PLXND1, LPIN1, SYNM, TRAM1, BRD4, LPAR3, SMUG1, BACE1, NUP62, LY96, SGK3, FLRT3, PANX1, PRDX5, NOC2L, DGCR5, CLEC4E, NOX1, KCNMB3,
KLF15, SETD2, PYCARD, SNX8, GPR132, KCNIP2, EHD2, FOXP3, METTL9, DCTN4, ZDHHC3, KCNK9, FZR1, GDE1, CDK5RAP1, IL17D, P2RY13, GPR84, TLR9, KCNK10, PGPEP1, LPCAT2, AMBRA1, USE1, MYDGF,
KCNK13, RGMA, ACKR3, PDXP, ABHD6, NLN, RPTOR, SEMA6A, DPP10, HCN3, PRX, ACE2, LGR6, PROK2, NOD2, UBE2Z, MAPKAP1, FSD1, ATAT1, RNF34, SPX, SETD7, FSD1L, CAPS2, SHANK3,
WNT3A, OPN4, MRGPRD, MRGPRX3, MRGPRX4, LRRK2, H4C16, PCP2, ATPSCKMT, CREB3L4, PLB1, OXER1, IDO2, FBXO45, UNC5B, DAGLB, GPRC6A, IL27, MRGPRX1, NPAS4, NEAT1, PGP, CXCL17, HCAR2, KCNK18,
HCN1, RTL1, RGS9BP, MIR132, MIR135A2, MIR137, MIR144, MIR145, MIR152, MIR15A, MIR15B, MIR182, MIR190A, MIR193A, MIR195, MIR200B, MIR204, MIR212, MIR214, MIR217, MIR223, MIR23A, MIR28, MIR30C1, MIR30C2,
MIR32, MIR34A, MIR34C, MIR93, MIR96, MIR17HG, VN1R17P, GPR166P, MIR135B, MIR330, MIR381, MIR429, MIR448, MIR449A, H4C15, MIR362, MIR20B, MIR202, CRNDE, NORAD, MIR539, MIR544A, OPN1MW2, MIR668, TLR12P,
MIR1224, HMGB1P46, CCAT1, PGR-AS1, OPN1MW3, PERCC1, MTCO2P12

UMLS: C0027796
